Organism: Danio rerio
Source: ZFIN single-gene phenotypes, by affected structure or process
Aspect: zebrafish anatomy

Genes whose perturbation gives this phenotype (1):
- bbs2 (Bardet-Biedl syndrome 2): (microglial cell increased amount) bbs2<lri82/lri82> ZDB-PUB-201217-8

Further genes annotated to more specific terms (123):
lcl, gja5b, sulf2b, unm_ty105g, aqp3a, unm_t30824, mpv17, van, unm_au6, unm_tv201, foxd3, uns, gart, pio, radil, bch, impdh1a, mlk, sbl, npnta, asip1, gbx2, unm_tu235b, blc, sec13,
gmps, unm_tj266c, unm_ts236, unm_tt249, hei, trim33, tnd, unm_tq1, f2r, unm_tf241, mir1-1, itf, frks, arl6ip1, blr, gpatch3, snp, wib, unm_m571, unm_t30242, bloc1s1, paics, fad, sulf1, alkal2a,
pk, hps5, ltk, dim, bls, unm_tv49a, unm_tm90d, sox9b, sulf2a, prdm1a, unm_te374b, unm_tz284, pch, vps18, puz, unm_tg203b, vegfaa, vps39, bli, enz, wei, gja4, unm_tc233b, coo, sah,
tyr, mylipa, unm_tg283c, ece2b, unm_tw212c, ncstn, unm_tq262a, unm_tk254b, cml, bs, unm_m95, sema3fa, prps1a, pep, unm_t30297, mat, unm_tm107, alx4a, abcc6a, pun, cco, spe, tfec, gdf6a, bil,
wsh, vps11, stw, ts, sll, tjp1a, chm, unm_m106, rab18b, mitfa, cpt1aa, ednraa, bry, unm_m187, sox10, tod, ednrba, unm_tz224, pup, bed, unm_t31306, ivy, vhl

Phenotype: optic choroid
A portion of tissue that contains the choroid vasculature. It lies at the back of the eye.
Identifier: ZFA:0005229
Synonyms: choroid
Parent terms: is a anatomical entity; is a portion of tissue; part of posterior segment eye
Child terms with annotated genes: optic choroid vascular plexus (8); Bruch's membrane (3); tapetum lucidum (112)
